Organism: Homo sapiens
Source: Enrichr library Rummagene transcription factors
Set type: gene sets mined from supplementary tables of open-access papers
Resource: https://rummagene.com/

Genes (27):
- ALK (ALK receptor tyrosine kinase)
- ANGPT1 (angiopoietin 1)
- ANGPT2 (angiopoietin 2)
- CNTFR (ciliary neurotrophic factor receptor)
- CRKL (CRK like proto-oncogene, adaptor protein)
- DDR2 (discoidin domain receptor tyrosine kinase 2)
- EPOR (erythropoietin receptor)
- FGF9 (fibroblast growth factor 9)
- FLT1 (fms related receptor tyrosine kinase 1)
- FLT3LG (fms related receptor tyrosine kinase 3 ligand)
- FRK (fyn related Src family tyrosine kinase)
- GHR (growth hormone receptor)
- MAPK11 (mitogen-activated protein kinase 11)
- MAPK13 (mitogen-activated protein kinase 13)
- NCAM1 (neural cell adhesion molecule 1)
- NCAN (neurocan)
- NTRK1 (neurotrophic receptor tyrosine kinase 1)
- NTRK2 (neurotrophic receptor tyrosine kinase 2)
- PTPN6 (protein tyrosine phosphatase non-receptor type 6)
- RAC2 (Rac family small GTPase 2)
- RGS2 (regulator of G protein signaling 2)
- ROR2 (ROR family WNT receptor 2)
- SHC3 (SHC adaptor protein 3)
- SOCS5 (suppressor of cytokine signaling 5)
- SORL1 (sortilin related receptor 1)
- STAT2 (signal transducer and activator of transcription 2)
- TYRO3 (TYRO3 protein tyrosine kinase)

Set: PMC8566230-41388 2021 2018 MOESM5 ESM.xlsx-MYCN non-amp-Gene MYCN
Study: PMC8566230
